# thiram CTD 00006883

Organism: Homo sapiens
Source: Enrichr library DSigDB
Set type: genes related to a drug: targets, kinase assay hits, perturbation signatures and literature links
Resource: http://tanlab.ucdenver.edu/DSigDB/DSigDBv1.0/

Genes (76):
- HSD17B10 (hydroxysteroid 17-beta dehydrogenase 10)
- TRIM16L (tripartite motif containing 16 like (pseudogene))
- HSP90AA1 (heat shock protein 90 alpha family class A member 1)
- CCR2 (C-C motif chemokine receptor 2)
- RXRA (retinoid X receptor alpha)
- PRKCE (protein kinase C epsilon)
- PRKCB (protein kinase C beta)
- CREB1 (cAMP responsive element binding protein 1)
- PKM (pyruvate kinase M1/2)
- CREM (cAMP responsive element modulator)
- NR3C1 (nuclear receptor subfamily 3 group C member 1)
- NR2E3 (nuclear receptor subfamily 2 group E member 3)
- PTGER2 (prostaglandin E receptor 2)
- FTH1 (ferritin heavy chain 1)
- PRKCD (protein kinase C delta)
- NFE2L2 (NFE2 like bZIP transcription factor 2)
- TXNRD1 (thioredoxin reductase 1)
- AR (androgen receptor)
- JAK2 (Janus kinase 2)
- GMNN (geminin DNA replication inhibitor)
- SEL1L3 (SEL1L family member 3)
- HSD11B2 (hydroxysteroid 11-beta dehydrogenase 2)
- KCNQ1 (potassium voltage-gated channel subfamily Q member 1)
- ATXN2 (ataxin 2)
- CYP19A1 (cytochrome P450 family 19 subfamily A member 1)
- KCNH2 (potassium voltage-gated channel subfamily H member 2)
- KAT2A (lysine acetyltransferase 2A)
- AKR1C2 (aldo-keto reductase family 1 member C2)
- PRKCA (protein kinase C alpha)
- TDP1 (tyrosyl-DNA phosphodiesterase 1)
- PLK1 (polo like kinase 1)
- HMOX1 (heme oxygenase 1)
- APP (amyloid beta precursor protein)
- NAMPT (nicotinamide phosphoribosyltransferase)
- NFKBIA (NFKB inhibitor alpha)
- SYNE2 (spectrin repeat containing nuclear envelope protein 2)
- MYC (MYC proto-oncogene, bHLH transcription factor)
- HTT (huntingtin)
- DRD3 (dopamine receptor D3)
- GNAI1 (G protein subunit alpha i1)
- MDM2 (MDM2 proto-oncogene)
- CYP3A4 (cytochrome P450 family 3 subfamily A member 4)
- HSPB1 (heat shock protein family B (small) member 1)
- PRMT1 (protein arginine methyltransferase 1)
- DNAJB4 (DnaJ heat shock protein family (Hsp40) member B4)
- HSPA6 (heat shock protein family A (Hsp70) member 6)
- SFTPB (surfactant protein B)
- SFTPA1 (surfactant protein A1)
- FTL (ferritin light chain)
- GCLM (glutamate-cysteine ligase modifier subunit)
- VDR (vitamin D receptor)
- NLRP1 (NLR family pyrin domain containing 1)
- CD86 (CD86 molecule)
- EHMT2 (euchromatic histone lysine methyltransferase 2)
- GAPDH (glyceraldehyde-3-phosphate dehydrogenase)
- PRKCG (protein kinase C gamma)
- SELE (selectin E)
- ATF3 (activating transcription factor 3)
- PTGS2 (prostaglandin-endoperoxide synthase 2)
- KDM4E (lysine demethylase 4E)
- CACNA1B (calcium voltage-gated channel subunit alpha1 B)
- INS (insulin)
- PPARD (peroxisome proliferator activated receptor delta)
- TNF (tumor necrosis factor)
- SQSTM1 (sequestosome 1)
- SMARCA2 (SWI/SNF related BAF chromatin remodeling complex subunit ATPase 2)
- NQO1 (NAD(P)H quinone dehydrogenase 1)
- NFKB1 (nuclear factor kappa B subunit 1)
- AMPD3 (adenosine monophosphate deaminase 3)
- ALDH1A1 (aldehyde dehydrogenase 1 family member A1)
- SLC7A11 (solute carrier family 7 member 11)
- TNNT2 (troponin T2, cardiac type)
- HPGD (15-hydroxyprostaglandin dehydrogenase)
- RGS12 (regulator of G protein signaling 12)
- MAP1LC3A (microtubule associated protein 1 light chain 3 alpha)
- CXCL8 (C-X-C motif chemokine ligand 8)
